Organism: Homo sapiens
Source: Enrichr library GWAS Catalog 2025
Set type: genes mapped to variants associated with a trait
Resource: https://www.ebi.ac.uk/gwas

Genes (12):
- TRPM6 (transient receptor potential cation channel subfamily M member 6)
- LUZP2 (leucine zipper protein 2)
- SHROOM3 (shroom family member 3)
- DCDC1 (doublecortin domain containing 1)
- MECOM (MDS1 and EVI1 complex locus)
- HOXD9 (homeobox D9)
- PRMT7 (protein arginine methyltransferase 7)
- MUC1 (mucin 1, cell surface associated)
- ATP2B1 (ATPase plasma membrane Ca2+ transporting 1)
- PAPSS2 (3'-phosphoadenosine 5'-phosphosulfate synthase 2)
- FGFR2 (fibroblast growth factor receptor 2)
- OR8S1 (olfactory receptor family 8 subfamily S member 1)

Set: MAGNESIUM LEVELS
